# FDFT1

Organism: Homo sapiens
Source: miEAA, NPInter mature

microRNAs (80):
hsa-miR-548c-3p, hsa-miR-149-3p, hsa-miR-760, hsa-miR-3187-3p, hsa-miR-2276-3p, hsa-miR-449b-3p, hsa-miR-370-3p, hsa-miR-577, hsa-miR-548w, hsa-miR-3163, hsa-miR-525-3p, hsa-miR-3148, hsa-miR-625-3p, hsa-miR-1266-5p, hsa-miR-3182, hsa-miR-936, hsa-miR-324-3p, hsa-miR-548j-5p, hsa-miR-141-3p, hsa-miR-548b-3p, hsa-miR-559, hsa-miR-548n, hsa-miR-199a-3p, hsa-miR-185-3p, hsa-miR-29b-1-5p,
hsa-miR-3180-3p, hsa-miR-190b-5p, hsa-miR-548d-3p, hsa-miR-4302, hsa-miR-301a-3p, hsa-miR-526b-3p, hsa-miR-3127-5p, hsa-miR-4306, hsa-miR-593-3p, hsa-miR-509-3-5p, hsa-miR-29b-2-5p, hsa-miR-32-3p, hsa-miR-548k, hsa-miR-583, hsa-miR-301b-3p, hsa-miR-30c-1-3p, hsa-miR-520h, hsa-miR-188-3p, hsa-miR-2909, hsa-miR-198, hsa-miR-589-3p, hsa-miR-548l, hsa-miR-1275, hsa-miR-4270, hsa-miR-665,
hsa-miR-548i, hsa-miR-502-3p, hsa-miR-30c-2-3p, hsa-miR-514b-3p, hsa-miR-1236-3p, hsa-miR-1228-3p, hsa-miR-4311, hsa-miR-520a-3p, hsa-miR-520g-3p, hsa-miR-3133, hsa-miR-1202, hsa-miR-622, hsa-miR-488-3p, hsa-miR-199b-3p, hsa-miR-548a-5p, hsa-miR-1276, hsa-miR-4267, hsa-miR-1913, hsa-miR-767-3p, hsa-miR-186-3p, hsa-miR-3165, hsa-miR-138-2-3p, hsa-miR-514a-3p, hsa-miR-200a-3p, hsa-miR-190a-5p,
hsa-miR-3192-5p, hsa-miR-544a, hsa-miR-548h-5p, hsa-miR-1304-5p, hsa-miR-3162-5p
